# MP:0009745 abnormal behavioral response to xenobiotic

Organism: Mus musculus
Source: Enrichr library MGI Mammalian Phenotype 2017
Set type: genes associated with a phenotype

Genes (17):
Cacna1b, Cdk5r1, Chrm4, Clcn3, Disc1, Drd2, Gabra1, Gabra5, Gria1, Grin1, Gstm5, Npas3, Park7, Sh3kbp1, Slc6a1, Slc6a3, Trpm2
